Set: ASH2L
Species: Homo sapiens
Database: Harmonizome dataset ChEA Transcription Factor Targets
Description: ash2 (absent, small, or homeotic)-like (Drosophila).  (NCBI Entrez Gene Database, 9070)
Link: http://www.ncbi.nlm.nih.gov/gene/9070
Set type: transcription factor
Association: target gene-transcription factor associations from low-throughput or high-throughput transcription factor functional studies
Measurement: association by data aggregation

Genes (3127):
A3GALT2 A4GALT AAAS AAR2 AARD AARS2 AARSD1 ABCB4 ABCB8 ABCC10 ABCD1 ABCD3 ABCD4 ABHD10 ABHD2 ABI3 ABL1 ABL2 ABLIM1 ABRACL ABRAXAS2 ABTB3 ACACA ACBD5 ACCS
ACER2 ACKR1 ACP2 ACSF2 ACSF3 ACSL1 ACTN1 ACTN4 ACTR1B ACTR5 ACTR6 ADAM12 ADAM23 ADAMTS10 ADAMTS14 ADAMTSL1 ADAP1 ADAR ADAT3 ADCK2 ADCY3 ADGRA2 ADGRA3 ADGRE5 ADGRL1
ADGRL2 ADH5 ADIPOQ ADISSP ADK ADNP ADPRH ADRB1 ADRB3 ADSL AFG2A AFTPH AGGF1 AGK AGO2 AGO3 AGPAT2 AGPS AHCY AHDC1 AIFM1 AIMP1 AIMP2 AIP AJAP1
AKAP12 AKAP7 AKIP1 AKIRIN2 AKR1A1 AKR1B1 AKR1D1 AKR1E2 ALDH1B1 ALDH1L1 ALDOA ALG10B ALG14 ALKBH1 ALKBH3 ALPL AMACR AMOTL2 AMPD3 ANAPC1 ANAPC13 ANAPC16 ANAPC7 ANGEL1 ANGEL2
ANKRD33 ANKRD34A ANKRD35 ANKRD36 ANKRD40 ANKRD55 AOPEP AP1M1 AP3B1 AP3B2 AP3M1 AP3M2 AP3S2 AP4E1 APBB2 API5 APLF APOBEC3B APOD APOE APOL2 APOL6 APPL2 AQR ARAP3
ARB2A ARF3 ARF4 ARF6 ARFRP1 ARHGAP11A ARHGAP17 ARHGAP18 ARHGAP23 ARHGAP27 ARHGAP32 ARHGAP42 ARHGAP44 ARHGAP5 ARHGEF12 ARHGEF2 ARHGEF3 ARHGEF40 ARHGEF7 ARID1B ARID4A ARID5B ARK2C ARL1 ARL13B
ARL15 ARL2BP ARL4C ARL4D ARL5B ARL5C ARL6 ARL6IP5 ARMC1 ARMC10 ARMC3 ARMC8 ARMCX1 ARPC2 ARPC3 ARSG ARSK ASAH2 ASAP2 ASAP3 ASB4 ASCC2 ASCC3 ASL ASNS
ASNSD1 ATAD1 ATAD5 ATF2 ATF4 ATF6 ATF7 ATF7IP ATF7IP2 ATG101 ATG12 ATG14 ATG16L1 ATG4D ATG5 ATG7 ATL1 ATL2 ATMIN ATOH1 ATP10A ATP10D ATP11B ATP1A1 ATP1B1
ATP1B3 ATP2A2 ATP2B4 ATP5F1A ATP5MF ATP5MG ATP5MK ATP5PD ATP5PO ATP6V0A1 ATP6V0E1 ATP6V1F ATP9A ATP9B ATR ATRIP ATXN7L1 ATXN7L3B AUNIP AURKAIP1 AURKB B3GNT6 BACH2 BAG4 BAIAP2
BAMBI BARD1 BATF BBC3 BBS12 BCAM BCAR1 BCAS1 BCAS2 BCHE BCKDK BCL2L1 BCL2L11 BCOR BEND3 BET1 BICD2 BIN3 BIVM BLCAP BLNK BLOC1S6 BLTP3A BMAL1 BMF
BMP4 BMPR2 BMS1 BNC2 BNIP1 BNIP2 BNIP5 BORCS5 BORCS6 BORCS7 BPGM BRCA2 BRF2 BRPF1 BRSK1 BRWD1 BTBD19 BTBD9 BTD BTF3 BTF3L4 BTG1 BTG3 BTN1A1 BUB1
BUD13 BUD31 BYSL C10orf53 C11orf71 C11orf91 C11orf96 C14orf119 C14orf39 C16orf78 C16orf95 C17orf100 C17orf67 C18ORF21 C18orf32 C18orf54 C19orf12 C19orf81 C1orf146 C1orf216 C1orf52 C1orf74 C1QL2 C2orf42 C2orf81
C4orf51 C5orf34 C5orf52 C8orf33 C8orf48 C8orf76 C9orf152 C9orf50 C9orf72 CA13 CA4 CABIN1 CABP1 CABP4 CACHD1 CACNA1A CACUL1 CADM1 CALCA CALHM1 CALM1 CALM2 CALU CAMK1D CAMKMT
CAMTA2 CAPG CAPNS1 CAPZA1 CAPZB CARHSP1 CARM1 CARS2 CASD1 CASK CASQ2 CAST CASZ1 CATSPER3 CAVIN4 CBLL1 CBX2 CBX4 CBX5 CC2D1B CCAR2 CCDC124 CCDC136 CCDC146 CCDC150
CCDC158 CCDC167 CCDC171 CCDC174 CCDC198 CCDC25 CCDC28A CCDC33 CCDC57 CCDC6 CCDC66 CCDC77 CCDC85A CCDC85C CCDC86 CCDC88C CCDC89 CCM2 CCNA1 CCND1 CCNE1 CCNG2 CCNI CCNL1 CCNT1
CCP110 CCPG1 CCR4 CCS CCT4 CCT5 CD14 CD180 CD2BP2 CD300A CD38 CD47 CD55 CD68 CD86 CD96 CDC14B CDC23 CDC37 CDC42BPB CDC42EP3 CDC42EP4 CDC5L CDC7 CDCA5
CDCA7 CDH13 CDH6 CDIN1 CDIP1 CDIPT CDK11B CDK12 CDK13 CDK2 CDK20 CDK3 CDK5RAP3 CDK6 CDK7 CDKL4 CDKN2AIP CDKN3 CDO1 CDR2 CDS1 CDT1 CDYL CDYL2 CEBPD
CECR2 CELSR3 CEMIP2 CENATAC CEND1 CENPA CENPE CENPH CENPI CENPS CENPV CENPW CEP112 CEP120 CEP135 CEP15 CEP162 CEP57L1 CEP83 CERS3 CERS6 CFAP119 CFAP263 CFAP298 CFAP418
CFAP44 CFAP97 CFL1 CFLAR CFTR CGGBP1 CHCHD1 CHCHD2 CHD1 CHD1L CHD7 CHD9 CHEK2 CHMP2B CHMP4B CHMP4C CHMP6 CHMP7 CHODL CHORDC1 CHPT1 CHRNA9 CHST3 CIAO2A CIAO2B
CIDEA CIMIP6 CIROZ CIRSR CITED1 CIZ1 CLBA1 CLDN11 CLDN14 CLDN3 CLEC16A CLIC4 CLIP1 CLK4 CLMB CLMP CLNS1A CLOCK CLSPN CLTA CLTB CLUH CLYBL CMKLR1 CMPK1
CMTM5 CMTM6 CMTR1 CNDP2 CNEP1R1 CNIH1 CNKSR3 CNPY1 COA4 COG2 COG5 COG6 COL14A1 COL18A1 COL6A4P1 COMMD1 COMMD10 COMMD2 COMMD6 COP1 COPE COPS4 COPS8 COQ2 COQ3
COQ5 COQ8B CORO7 COX10 COX14 COX18 COX6A1 COX6C COX7A2 COX7A2L COX7B COXFA4 CPEB3 CPNE5 CPNE9 CPPED1 CPSF1 CPSF2 CR1L CRADD CRB2 CRCP CREB3L1 CREB3L2 CREBL2
CREG2 CRH CRIPTO CRLF3 CRLS1 CRNKL1 CRNN CRYGN CRYL1 CRYZ CSE1L CSNK1G1 CSPG5 CSPP1 CSRNP1 CSRNP3 CSRP1 CSRP2 CSTF2T CSTPP1 CTCF CTDSPL CTF1 CTIF CTLA4
CTNNB1 CTNNBL1 CTNND1 CTR9 CTTNBP2NL CUEDC1 CWC22 CWC27 CX3CL1 CXADR CXCL17 CXorf38 CXXC5 CYB561D2 CYB5A CYB5B CYB5D2 CYFIP1 CYP2S1 CYP46A1 CYP4F3 CYP4F8 CYP7B1 CYRIA CYRIB
DAB2IP DACT1 DAG1 DAGLB DAP DAP3 DAPK1 DAPL1 DARS1 DAW1 DBNL DCAF12 DCLK2 DCP1A DCP1B DCPS DCT DCTD DCTN6 DCUN1D3 DDB1 DDC DDHD2 DDX1 DDX10
DDX18 DDX20 DDX24 DDX28 DDX31 DDX39B DDX3X DDX52 DDX55 DECR2 DEDD DEF8 DENND10 DENND2C DENND3 DENND4B DEPDC1B DEPDC7 DERL1 DERL3 DGKA DGUOK DHCR7 DHH DHRS7
DHRS7B DHX15 DHX16 DHX30 DHX33 DHX40 DHX9 DIAPH1 DICER1 DIDO1 DIMT1 DIPK1B DIPK2A DLAT DLC1 DLEU2 DLG1 DLGAP3 DLGAP4 DLL3 DLST DMAC2 DMAP1 DMRT1 DMTN
DNAAF6 DNAH6 DNAJB9 DNAJC19 DNAJC24 DNAJC3 DNAJC6 DNAJC7 DNASE1L3 DNM2 DNMBP DNTTIP2 DOCK5 DOCK9 DOK5 DPAGT1 DPEP2 DPH1 DPH3 DPH6 DPM2 DPP4 DPPA2 DPPA5 DPY19L1
DPY30 DPYSL3 DRC1 DRC8 DRD3 DRG2 DSCAML1 DSN1 DSP DST DSTN DTWD1 DUOXA1 DUS3L DUSP11 DUSP14 DUSP19 DUSP4 DUSP6 DVL3 DYNC1I2 DYNLL2 DYNLRB1 DYRK1A DYSF
DZANK1 DZIP1L E2F7 E2F8 EAF1 EBF1 EBNA1BP2 ECHDC1 ECHS1 ECT2 EDC4 EDN1 EDNRA EDNRB EEA1 EED EEF1A1 EEF1AKMT2 EEF1B2 EFCAB14 EFCAB7 EFEMP2 EFNB2 EGLN3 EGR1
EHD3 EHD4 EHHADH EIF1AD EIF1AX EIF1AY EIF2AK1 EIF2B2 EIF2B3 EIF2S3 EIF3A EIF3B EIF3D EIF3G EIF3H EIF4B EIF4E EIF4E2 EIF4E3 EIF5A EIF5B EIF6 ELAVL2 ELAVL4 ELF2
ELMO1 ELMOD2 ELOC ELOF1 ELP1 EMB EMC2 EMC4 EMC7 EN1 EN2 ENAH ENC1 ENDOV ENO1 ENOPH1 ENOX1 ENOX2 ENPP3 ENTREP1 ENTREP2 EPAS1 EPB41L2 EPB41L4A EPCAM
EPHA2 EPHA3 EPHA4 EPHB2 EPHB3 EPHX2 EPM2AIP1 EPPIN ERBB3 ERBIN ERCC3 ERCC6 ERCC6L ERGIC1 ERH ERLIN1 ERP27 ERRFI1 ESR2 ESYT2 ETF1 ETFA ETL4 ETNK1 ETS2
ETV3 ETV4 ETV5 ETV6 EVA1B EVA1C EXO1 EXOC6B EXOG EXOSC2 EXOSC3 EXOSC4 EYA1 EYA3 EZH1 F11 F2RL1 F2RL2 F3 FADS1 FADS6 FAF1 FAH FAIM FAM110B
FAM114A2 FAM120B FAM149B1 FAM156A FAM162A FAM174B FAM193A FAM199X FAM32A FAM3D FAM50B FAM76A FAM81A FAM8A1 FAN1 FANCA FANCG FANCL FARP2 FARSB FASN FASTKD2 FBXL19 FBXL21P FBXO15
FBXO22 FBXO24 FBXO25 FBXO3 FBXO30 FBXO36 FBXO38 FBXO46 FBXO47 FBXO6 FBXO8 FBXW2 FBXW9 FCF1 FCHO2 FDX1 FDXACB1 FDXR FER FERMT2 FETUB FEZ1 FGFBP1 FGFBP3 FGFR1
FGGY FGL2 FGR FHOD3 FIG4 FIGNL1 FIRRM FKBP14 FKBP1A FKBP3 FKTN FLCN FLNA FLNB FLNC FLT1 FLVCR2 FMNL2 FNBP1 FNDC11 FNDC3B FNTB FOXD3 FOXF2 FOXH1
FOXN2 FOXN3 FOXN4 FOXP4 FOXRED1 FRMD4B FRS3 FRY FRYL FSTL4 FTO FTSJ1 FUBP3 FUCA2 FUT9 FZD10 FZD2 FZD7 FZD8 G2E3 G3BP2 GABPB1 GABPB2 GAD1 GADD45A
GADD45B GADD45G GALK2 GALNT10 GALNT2 GALNT7 GAN GAP43 GART GAS5 GAS6 GATC GBX1 GBX2 GCDH GCLC GCLM GCM2 GCNT1 GCNT2 GCSH GDAP1 GDE1 GDI2 GEMIN4
GEMIN6 GFM1 GFM2 GFOD1 GFPT2 GFRA1 GGNBP1 GGTA1P GINS1 GINS3 GIT1 GJA1 GJA4 GJB1 GJB3 GJB4 GJC1 GLB1L GLE1 GLIS3 GLP1R GLRX GLRX2 GLT8D1 GLYCTK
GMFB GMPPB GNAI2 GNAS GNB2 GNG2 GNL3 GNPDA1 GOLGA3 GOLGA4 GOLGA7B GOLGB1 GOLM1 GOLPH3L GORAB GOSR1 GOSR2 GOT1 GPATCH1 GPC4 GPHN GPIHBP1 GPN1 GPN2 GPR180
GPR19 GPR35 GPR37L1 GPRC5A GPRC5C GPT2 GPX5 GPX8 GRAMD1B GRAMD2B GRB7 GRHL2 GRHL3 GRIK4 GRIN2A GRIPAP1 GRK2 GRPEL2 GRSF1 GRWD1 GSK3B GSS GSTA4 GSTT2 GSTZ1
GSX1 GSX2 GTF2A1L GTF2E2 GTF2F1 GTF2F2 GTF3A GTF3C2 GTPBP4 GTPBP8 GUCY2EP GUK1 GZF1 H2AB1 H2AZ2 H2BC8 H3-3A H4C11 HABP4 HACD1 HADH HADHA HAND1 HAP1 HARBI1
HARS1 HAX1 HCFC1R1 HCK HDDC2 HDGF HDHD5 HEATR1 HEATR5A HEATR6 HEBP2 HECTD1 HEG1 HELB HELLS HEMK2 HERC1 HESX1 HEXB HEXD HEXIM1 HGSNAT HHEX HIBADH HIF3A
HIGD2A HIKESHI HINFP HINT3 HIPK1 HIPK3 HK1 HLA-A HLTF HMCN1 HMG20A HMGA2 HMGXB3 HNRNPA0 HNRNPAB HOMER1 HOPX HOXA1 HOXB1 HOXB13 HPN HPS3 HRC HS3ST3B1 HS6ST1
HSD17B10 HSD17B11 HSD17B12 HSD17B4 HSD3B7 HSDL2 HSP90AB1 HSPA13 HSPA1B HSPA4 HSPA4L HSPA8 HSPB1 HSPB8 HTATIP2 HTATSF1 HUNK HUS1 HYAL2 HYCC2 IAH1 ID4 IDH2 IDH3B IDI1
IDNK IDO1 IDUA IER2 IER3IP1 IER5L IFFO1 IFIT2 IFITM1 IFITM2 IFITM3 IFNA13 IFNA4 IFNAR2 IFNGR1 IFT122 IFT46 IFT56 IFT70A IFT70B IFTAP IGBP1 IGF2BP1 IGFBP2 IGHMBP2
IGSF3 IGSF9B IKBKG IKZF5 IL12A IL15 IL17RD IL1B IL22RA1 IL6ST ILDR1 ILRUN IMMP1L IMMT IMPA1 INAVA ING3 INHA INHBB INIP INMT INO80 INO80D INPP5A INPP5K
INSM1 INSM2 INSYN1 INSYN2B INTS1 INTS14 INTS4 INTS8 INTU INVS IPO11 IPO5 IPO7 IPPK IQCK IQGAP1 IQGAP2 IRAG1 IRAK1 IREB2 IRF2BP2 IRF2BPL ISL1 ISM1 IST1
ISY1 ITCH ITGB1 ITGB3 ITGB5 ITM2B ITPK1 ITPKC ITPR2 ITPRID1 ITPRIPL1 IZUMO1R JAG1 JAM2 JAM3 JARID2 JDP2 JMJD7 JPH4 KANK1 KANK2 KANK4 KAT2A KAT6A KAT7
KAT8 KATNA1 KATNAL1 KAZN KBTBD6 KCNH2 KCNJ2 KCNJ6 KCNJ8 KCNN2 KCNQ3 KCTD12 KCTD3 KCTD4 KDM3A KDM5A KDM5B KDM6A KDM7A KDM8 KHDC3L KIAA0586 KIAA1143 KIF11 KIF13A
KIF13B KIF18B KIF20B KIF21B KIF22 KIF2C KIF9 KIFBP KIFC3 KIRREL1 KIT KITLG KIZ KLC2 KLF12 KLF13 KLF2 KLF3 KLF5 KLF6 KLF9 KLHDC10 KLHDC8A KLHDC9 KLHL11
KLHL12 KLHL20 KLHL25 KLHL27 KLHL8 KLRB1 KMT2E KNL1 KPNA2 KPNB1 KRAS KRCC1 KRTCAP2 KSR1 KTI12 KXD1 LAMA5 LAMC1 LAMC2 LAMTOR4 LAMTOR5 LANCL1 LAPTM4A LARGE1 LARP1
LARP1B LARP4 LARS1 LARS2 LAS1L LASP1 LATS2 LAX1 LAYN LBR LBX1 LCK LCP2 LDAF1 LDB1 LDHB LDLRAD3 LEF1 LEKR1 LEPROT LEPROTL1 LETM2 LGALS12 LGALS8 LGALS9
LGR4 LHPP LIF LIFR LIG3 LIMCH1 LIMS1 LIN28B LIPC LIPH LLGL1 LMAN2 LMBR1L LMBRD1 LMCD1 LMNA LMNB1 LMO2 LMO7 LMTK2 LNX2 LPAR1 LPAR5 LPAR6 LPO
LRBA LRCH1 LRIG1 LRMDA LRP10 LRP12 LRP5 LRPPRC LRR1 LRRC1 LRRC2 LRRC27 LRRC34 LRRC49 LRRC57 LRRC8D LRRC9 LRRN2 LRRN3 LRRTM3 LRTOMT LSG1 LSM5 LSM6 LTO1
LTV1 LUC7L LURAP1 LUZP1 LY6G6E LY75 LY86 LYPLA2 LYSMD2 LZTFL1 LZTR1 LZTS1 MACF1 MACO1 MACROH2A1 MAD2L2 MAFF MAGEE2 MAGOH MAGOHB MAIP1 MAK16 MALAT1 MALSU1 MAMDC2
MAML1 MAML2 MAN2C1 MANBA MANBAL MANEA MANSC1 MAP1A MAP1B MAP2K6 MAP3K14 MAP3K6 MAP3K7 MAP3K8 MAP3K9 MAP4K1 MAP4K3 MAP4K4 MAP7D1 MAPK1 MAPKAPK2 MAPKAPK5 MAPT MARCKS MARS1
MAT2B MATCAP1 MATCAP2 MATN2 MATN3 MAVS MAX MBIP MCC MCCC1 MCL1 MCMBP MCPH1 MCRS1 MCTP2 MCTS2 MCU MDGA1 MDH1 MDN1 ME2 MED13L MED16 MED17 MED18
MED23 MED24 MED25 MED4 MED6 MED8 MEG3 MEIS1 MEIS2 MELK MEN1 MEOX1 MEP1B METTL1 METTL13 METTL14 METTL15 METTL16 METTL18 METTL21A METTL2A METTL3 MEX3B MFAP1 MFN2
MGA MGAT3 MGMT MIA2 MIB2 MICAL1 MICU3 MIDEAS MIEF1 MIEF2 MIER3 MIGA2 MINDY2 MINDY3 MINPP1 MIR1-2 MIR129-1 MIR130A MIR148A MIR15A MIR181C MIR183 MIR190A MIR199B MIR205
MIR210 MIR218-2 MIR23A MIR23B MIR302B MIR365B MIR582 MIR760 MIR9-1 MIR99B MIRLET7I MISO1 MKRN3 MLEC MLF2 MLH3 MLLT10 MLLT6 MLX MMACHC MME MMP14 MMP25 MMRN2 MMS22L
MNAT1 MOB1A MOB4 MOBP MOG MOK MORF4L1 MORN1 MOS MPHOSPH8 MPI MPLKIP MPP7 MPPED2 MPV17L MPZL1 MPZL3 MRE11 MREG MRM3 MRPL13 MRPL14 MRPL15 MRPL19 MRPL20
MRPL24 MRPL27 MRPL33 MRPL35 MRPL37 MRPL38 MRPL42 MRPL44 MRPL46 MRPL48 MRPL55 MRPL57 MRPL58 MRPS14 MRPS15 MRPS22 MRPS23 MRPS30 MRPS33 MRPS9 MRRF MRTO4 MS4A10 MSANTD3 MSANTD4
MSH3 MSH6 MSRA MSRB2 MSX2 MTA1 MTA2 MTA3 MTAP MTCL1 MTCL3 MTDH MTF1 MTF2 MTFR2 MTG1 MTHFD1L MTHFD2 MTHFR MTIF3 MTMR10 MTMR9 MTPAP MTPN MTREX
MTUS1 MTX2 MYB MYCN MYL1 MYL12B MYLIP MYO18B MYO1E MYOF MZF1 MZT2B N4BP1 NAA10 NAA25 NAA30 NAA35 NAAA NABP1 NACC2 NAMPT NANOG NAP1L4 NAPEPLD NARS1
NCAPD3 NCAPG NCBP3 NCOA4 NDC1 NDC80 NDFIP1 NDUFA12 NDUFA2 NDUFA5 NDUFA9 NDUFAF1 NDUFB11 NDUFB4 NDUFB6 NDUFB7 NDUFC2 NDUFS4 NDUFV1 NEDD9 NEK11 NEK3 NEK4 NEK5 NELFA
NELFB NELFCD NEMF NET1 NEUROD1 NF2 NFAT5 NFATC3 NFATC4 NFE2L2 NFE2L3 NFIB NFKBIA NFKBIL1 NFU1 NFYC NGDN NGF NHERF1 NHLRC3 NHP2 NHSL1 NIBAN2 NICN1 NINJ2
NIP7 NIPA1 NIPSNAP1 NIPSNAP3B NKAIN4 NKAPL NKX2-8 NME5 NMNAT3 NMRAL1 NMT1 NOL10 NOL11 NOL12 NOL4 NOL7 NOM1 NOP10 NOP53 NOP58 NOPCHAP1 NOSIP NOSTRIN NOTCH2 NOXO1
NPEPL1 NPEPPS NPL NPR1 NPRL3 NPTX1 NPTXR NR2C1 NR2C2 NR2C2AP NR4A2 NR5A2 NRDC NRP2 NRXN2 NSD1 NSFL1C NSL1 NSUN2 NSUN3 NSUN7 NT5C3A NTAQ1 NTF3 NTMT1
NTNG2 NTRK2 NUAK1 NUAK2 NUBP1 NUBPL NUCB2 NUDC NUDT12 NUDT5 NUF2 NUFIP1 NUP107 NUP153 NUP205 NUP210L NUP35 NUP42 NUP43 NUP54 NUP85 NUSAP1 NVL NXPH1 NXT1
NYNRIN NYX OAT OAZ2 OCLN ODAPH ODR4 OGT OIT3 OLFML2A OLFML3 OMP OR4D11 OR5V1 ORC2 OSBPL1A OSBPL9 OSGIN2 OSM OSR2 OSTC OSTF1 OTUB2 OTUD4 OTUD7B
OTX1 OTX2 OTX2-AS1 OXGR1 OXSR1 P4HA1 P4HA3 PADI2 PAFAH1B3 PAGR1 PAIP2B PAK1 PAK1IP1 PAK3 PALM2AKAP2 PAN2 PANX1 PAPOLA PAQR3 PARD6B PARP1 PARP14 PARP4 PARPBP PARS2
PAWR PAX2 PBDC1 PBK PBXIP1 PCDH1 PCDHB1 PCDHGA1 PCDHGA2 PCGF1 PCK1 PCLAF PCM1 PCNX2 PDCD5 PDCL3 PDE12 PDE4DIP PDE6A PDE6D PDE8A PDGFC PDGFRL PDHB PDK3
PDLIM1 PDLIM5 PDS5A PDXDC1 PDZD4 PEF1 PEMT PES1 PEX13 PEX14 PFDN1 PFDN6 PGAP1 PGAP2 PGAP3 PGAP6 PGD PGM1 PGM2L1 PGM3 PGPEP1 PGRMC2 PHAF1 PHB2 PHC1
PHETA1 PHF11 PHF2 PHF21B PHLDA1 PHOSPHO1 PHOSPHO2 PHPT1 PHRF1 PHTF1 PHYHIPL PIAS1 PIAS3 PIF1 PIGB PIGM PIGN PIGV PIH1D2 PIK3C2B PIK3C3 PIK3CB PIK3CD PIK3R1 PIK3R4
PIM1 PIN4 PINX1 PIP5K1A PIPOX PIRT PISD PITPNC1 PKD2 PKD2L2 PKDCC PKNOX2 PKP4 PLA1A PLA2G10 PLA2G7 PLAA PLAC8 PLAGL1 PLCB4 PLCD3 PLCG2 PLCL2 PLEKHA2 PLEKHA5
PLEKHD1 PLEKHF2 PLEKHG1 PLEKHG3 PLEKHG5 PLEKHM3 PLEKHS1 PLK4 PLPBP PLPP1 PLPP3 PLRG1 PLTP PLXNB2 PLXNB3 PLXND1 PM20D1 PMP22 PMS1 PNN PNO1 PNPO POC5 PODXL POLB
POLD3 POLE3 POLI POLM POLN POLR1F POLR2D POLR2E POLR2J POLR2M POLR3GL POM121L2 POMC POMP PON1 POP1 POP5 POP7 POPDC2 POT1 POU3F1 POU4F2 POU5F1 PPID PPIP5K2
PPM1A PPM1F PPM1H PPOX PPP1R11 PPP1R14B PPP1R15B PPP1R21 PPP1R37 PPP1R7 PPP1R9A PPP2R2D PPP2R3C PPP2R5A PPP2R5C PPP4R3B PPP6C PPT2 PPTC7 PPWD1 PQBP1 PRADC1 PRDM1 PRDM14 PRDM2
PRDM9 PRDX6 PREP PRICKLE2 PRICKLE3 PRKAA1 PRKAB1 PRKAG1 PRKCD PRKCI PRKCZ PRKD3 PRKDC PRKRIP1 PRMT1 PRMT8 PRORSD1P PROSER2 PRP4K PRPF18 PRPF38A PRPF40A PRPS1 PRR12 PRR14
PRR5 PRSS22 PRSS54 PRSS8 PRTG PSD4 PSMA1 PSMA2 PSMA3 PSMA6 PSMB3 PSMB6 PSMB7 PSMC1 PSMC3 PSMC4 PSMC5 PSMD1 PSMD2 PSMD3 PSMD6 PSME1 PSME4 PSMF1 PSMG3
PSMG4 PSRC1 PSTPIP1 PTCH1 PTEN PTGDR PTGFRN PTK2B PTK7 PTN PTP4A2 PTPMT1 PTPN12 PTPN13 PTPN14 PTPN18 PTPN21 PTPRJ PTPRK PTS PUM3 PURA PUS3 PVT1 PXYLP1
PYCARD PYGO1 PYGO2 PYM1 PYROXD1 QARS QKI QSOX1 R3HCC1 RAB11A RAB12 RAB19 RAB21 RAB2B RAB39A RAB3GAP1 RAB3GAP2 RAB3IL1 RAB3IP RAB4A RABGAP1 RABGAP1L RABL2A RACK1 RAD17
RAD51AP1 RAD54L RAD9B RAI1 RALGAPB RAN RANBP10 RANBP17 RANBP6 RANBP9 RANGAP1 RANGRF RAP1B RAPGEF1 RAPGEF2 RAPGEFL1 RARS2 RASA1 RASGRP2 RASL11B RASSF10 RASSF3 RASSF6 RB1 RB1CC1
RBBP5 RBBP8 RBL1 RBM17 RBM20 RBM22 RBM25 RBM26 RBM28 RBM3 RBM39 RBM4 RBM43 RBM45 RBM8A RBMS2 RBMX2 RBMXL2 RBP1 RBPJ RBPMS RBX1 RC3H1 RC3H2 RCCD1
RCN1 RCOR1 RD3 REEP3 REEP4 RELA RELL1 RERG RESF1 REST REV3L REXO1 RFC1 RFC2 RFC3 RFK RFT1 RFX3 RFX4 RFX5 RFX7 RGL1 RGP1 RGS9 RHBDD1
RHEBL1 RHOF RHOT1 RHOU RIC3 RIC8A RIC8B RIGI RIMBP3 RIN2 RINT1 RIOK1 RIOK2 RIOK3 RIPPLY1 RIT2 RMI2 RMND5A RMND5B RMP64 RNASEH1 RNASEH2B RND3 RNF111 RNF114
RNF13 RNF135 RNF138 RNF141 RNF157 RNF19A RNF20 RNF32 RNF44 RNF8 RNH1 RNPS1 ROCK2 ROR2 RPA3 RPE65 RPF1 RPL10L RPL11 RPL22 RPL23 RPL23A RPL24 RPL27A RPL28
RPL31 RPL35A RPL36 RPL36A RPL37A RPL38 RPL39 RPL3L RPL41 RPL5 RPL6 RPL7 RPL7L1 RPL8 RPL9 RPLP2 RPP30 RPRD1B RPS10 RPS12 RPS13 RPS14 RPS15 RPS15A RPS16
RPS17 RPS18 RPS20 RPS24 RPS25 RPS26 RPS27A RPS27L RPS3A RPS4X RPS5 RPS6KA2 RPS6KA4 RPTOR RRAGA RRAGB RREB1 RRM2 RRP1 RSL1D1 RSPH3 RSPRY1 RSU1 RTCA RTEL1
RTF1 RTKN RTKN2 RTN1 RTN4 RTN4IP1 RTN4RL1 RTRAF RTTN RUNX1T1 RUNX3 RWDD1 RWDD2B RWDD4 RXFP4 RYBP S1PR2 SAA2 SAAL1 SACM1L SALL1 SALL4 SAMD12 SAMD7 SAMTOR
SAP30BP SASS6 SAXO6 SBDS SBF1 SCAMP3 SCAMP5 SCAPER SCARNA2 SCD5 SCGB1A1 SCHIP1 SCN3B SCNM1 SCO1 SCPEP1 SCRN2 SCYL2 SDAD1 SDC1 SDHAF1 SDHAF3 SDHC SDHD SDR39U1
SEC11C SEC13 SEC22A SEC22B SEC23B SEC24C SEC61G SEC62 SELENBP1 SELENOK SELENOW SEM1 SEMA3E SEMA4B SEMA6C SENP2 SENP5 SERBP1 SERINC1 SERINC3 SERINC5 SERPINF1 SERTAD2 SERTAD4 SESN3
SF3A1 SF3A3 SF3B3 SFMBT2 SFN SFPQ SFRP1 SFSWAP SFXN3 SGCE SGK1 SGMS2 SGO2 SGTB SH2B1 SH2D1A SH3BP5L SH3GL3 SH3PXD2A SHC3 SHCBP1 SHE SHISA3 SHISA4 SHKBP1
SHLD1 SHQ1 SIGIRR SIM1 SINHCAF SIPA1L2 SIPA1L3 SIRT3 SIRT6 SIX5 SIX6 SKAP2 SKIC8 SKIL SKOR1 SLC10A7 SLC12A6 SLC12A7 SLC13A4 SLC13A5 SLC15A1 SLC16A13 SLC16A3 SLC1A3 SLC22A12
SLC22A23 SLC23A2 SLC25A1 SLC25A17 SLC25A19 SLC25A20 SLC25A22 SLC25A23 SLC25A30 SLC25A32 SLC25A38 SLC25A4 SLC25A40 SLC25A43 SLC26A6 SLC29A2 SLC29A4 SLC2A7 SLC2A8 SLC30A9 SLC32A1 SLC33A1 SLC35B4 SLC35C1 SLC35F4
SLC35G1 SLC35H1 SLC37A1 SLC38A2 SLC38A7 SLC39A10 SLC39A4 SLC40A1 SLC43A1 SLC44A3 SLC45A1 SLC46A2 SLC46A3 SLC47A1 SLC4A1 SLC4A11 SLC4A3 SLC4A5 SLC4A7 SLC4A8 SLC4A9 SLC5A1 SLC60A2 SLC66A2 SLC6A1
SLC6A20 SLC6A5 SLC6A8 SLC71A2 SLC7A1 SLC7A7 SLC9A1 SLC9A9 SLC9B1 SLMAP SLU7 SLX1B SLX4 SMAD3 SMAD6 SMAD7 SMARCAD1 SMARCAL1 SMARCC2 SMARCD1 SMARCE1 SMC1A SMC2 SMC4 SMG8
SMIM12 SMIM8 SMNDC1 SMPD2 SMTN SMU1 SMYD2 SNAPC3 SNF8 SNHG6 SNORA24 SNORA65 SNORA78 SNORD58B SNORD65 SNRNP200 SNRNP35 SNRPB2 SNRPD3 SNRPF SNTA1 SNTB2 SNUPN SNX12 SNX14
SNX18 SNX19 SNX24 SNX29 SNX33 SOCS3 SOCS5 SOD1 SORL1 SOS1 SOWAHC SOX2 SOX21 SOX4 SP3 SP7 SP8 SPACA3 SPACA7 SPACA9 SPARCL1 SPATA17 SPATA24 SPATA7 SPC25
SPDEF SPDL1 SPDYA SPEN SPESP1 SPIC SPIN1 SPINK1 SPINK4 SPMAP1 SPMIP5 SPNS3 SPP1 SPRED2 SPRY1 SPRY2 SPRY4 SPSB2 SPTBN1 SPTLC2 SPTY2D1 SRC SRD5A3 SRGAP2 SRGAP3
SRL SRP14 SRP19 SRPRB SRSF1 SRSF11 SRSF3 SRSF5 SS18L2 SSBP1 SSBP2 SSBP3 SSC5D SSH1 SSR2 SSR3 SSR4 SSU72 ST14 ST3GAL2 ST3GAL6 ST8SIA1 ST8SIA3 ST8SIA6 STAC
STAG1 STAM STARD7 STAT1 STC2 STIM1 STK11 STK11IP STK24 STK38 STK40 STOML2 STON1 STPG2 STT3B STX16 STX8 SUCLG1 SUCO SUGCT SUGT1 SULF1 SULF2 SULT4A1 SUN1
SUPT20H SURF6 SUSD2 SUSD5 SVIL SVIP SWAP70 SYN3 SYNDIG1 SYNGR2 SYNJ2 SYPL2 SYS1 SYT4 TACC2 TACC3 TACSTD2 TADA1 TAF11 TAF15 TAF1D TAF3 TAF6 TAF7 TAF8
TAFA4 TAGLN2 TAL2 TALDO1 TANGO6 TAOK2 TAPBPL TAPT1 TARDBP TARS2 TARS3 TASOR TATDN2 TAX1BP1 TAX1BP3 TBC1D1 TBC1D2 TBC1D7 TBCA TBCD TBCE TBCEL TBL1X TBL3 TBP
TBPL1 TBX3 TCEA1 TCERG1L TCF12 TCF3 TCF7L1 TCFL5 TCIM TCOF1 TCP11L1 TCP11L2 TCTN1 TEAD1 TEC TEDC2 TENM4 TENT5C TEP1 TERF2 TERF2IP TESK1 TET2 TEX14 TEX2
TEX44 TEX9 TFAP2A TFAP2C TFAP4 TFB1M TFCP2L1 TFE3 TFF3 TFIP11 TFPT TGFBRAP1 TGIF1 TGM1 TGS1 THAP11 THAP12 THAP7 THG1L THNSL1 THOC5 THPO THUMPD1 THUMPD3 TIA1
TIAM1 TIAM2 TIGAR TIMM17A TIMM22 TIMP3 TIPIN TIPRL TJAP1 TJP2 TLCD1 TLE1 TLE4 TLL1 TLN1 TLX1 TM2D1 TM9SF1 TM9SF4 TMA16 TMBIM4 TMC1 TMCO1 TMCO5A TMEM100
TMEM101 TMEM106C TMEM109 TMEM11 TMEM126A TMEM132D TMEM138 TMEM144 TMEM151B TMEM154 TMEM167A TMEM167B TMEM170B TMEM18 TMEM185B TMEM186 TMEM203 TMEM205 TMEM222 TMEM229A TMEM242 TMEM26 TMEM260 TMEM266 TMEM33
TMEM38B TMEM40 TMEM41B TMEM42 TMEM44 TMEM47 TMEM51 TMEM59 TMEM60 TMEM80 TMEM87A TMEM91 TMPRSS5 TMTC3 TMUB2 TMX1 TNFAIP6 TNFRSF13C TNFSF10 TNFSF11 TNFSF12-TNFSF13 TNIP3 TNK2 TNNT2 TNPO1
TNPO2 TNPO3 TNRC18 TNRC6A TNS1 TNS3 TOB1 TOB2 TOM1L2 TOMM34 TOMM5 TOMM6 TOP2B TOP3A TOP3B TOR3A TP53 TP53RK TP73 TPD52 TPD52L1 TPD52L2 TPM3 TPP2 TPRA1
TPT1 TRAF1 TRAIP TRAP1 TRAPPC11 TRAPPC12 TRAPPC5 TRH TRIB1 TRIL TRIM2 TRIM25 TRIM27 TRIM35 TRIM56 TRIM7 TRIM71 TRIM72 TRIM8 TRIO TRIR TRMT10A TRMT1L TRMT6 TRMT61B
TRMT9B TRNAU1AP TRPC6 TRPM1 TRPS1 TRUB1 TRUB2 TSACC TSC1 TSHR TSHZ2 TSHZ3 TSKS TSKU TSPAN31 TSPAN33 TSPAN4 TSPAN5 TSPAN9 TSPYL1 TSPYL2 TSR3 TST TTC1 TTC14
TTC29 TTC3 TTC32 TTC39B TTC7B TTF1 TTF2 TTI1 TTLL1 TTLL12 TTLL5 TTLL8 TTN TUBA1A TUBA1B TUBA1C TUBA4A TUBB2B TUBGCP6 TUFM TUG1 TULP1 TUT4 TWIST1 TXN2
TXNDC17 TXNDC5 TYW2 U2AF1L4 UBA1 UBAC1 UBAP2 UBC UBE2D2 UBE2I UBE2QL1 UBE2S UBE4A UBIAD1 UBL3 UBL5 UBOX5 UBR3 UBR5 UBTD1 UBXN10 UBXN7 UBXN8 UCK2 UCKL1
UCP1 UFC1 UFM1 UGGT1 ULK4 UNC50 UNC5B UPF2 UPF3B UPP1 UQCC3 UQCRB UQCRFS1 UQCRH UQCRQ URM1 UROS USB1 USE1 USO1 USP15 USP19 USP28 USP38 USP39
USP44 USP45 USP46 USP48 USP53 UTF1 UTP23 UTRN UVRAG UXT VAMP4 VAMP8 VANGL1 VANGL2 VAT1L VCAN VCF1 VDAC1 VEGFC VGLL3 VMA22 VPS13B VPS13D VPS25 VPS26C
VPS33A VPS35L VPS50 VPS53 VPS54 VPS72 VTI1B VWF WAPL WASL WDHD1 WDR1 WDR11 WDR12 WDR13 WDR18 WDR31 WDR33 WDR36 WDR37 WDR45 WDR47 WDR5 WDR54 WDR5B
WDR62 WDR75 WDR76 WDR77 WDR81 WDR89 WDTC1 WEE1 WHAMM WIPI1 WNT10A WSB2 WSCD1 WWC1 XAB2 XBP1 XPNPEP1 XPO1 XPO6 XRN1 XRN2 XYLT1 YAE1 YARS1 YBX3
YES1 YIPF3 YIPF5 YIPF6 YJU2 YPEL2 YTHDC2 YWHAH YWHAQ YY1 ZBP1 ZBTB1 ZBTB2 ZBTB34 ZBTB41 ZBTB45 ZBTB49 ZBTB6 ZBTB7C ZC3H12A ZC3H12B ZC3HC1 ZC4H2 ZCCHC10 ZCCHC24
ZCCHC3 ZCCHC7 ZCCHC9 ZDHHC13 ZDHHC14 ZDHHC16 ZDHHC5 ZDHHC6 ZDHHC7 ZFAT ZFC3H1 ZFHX3 ZFP28 ZFP36 ZFP36L1 ZFP37 ZFP41 ZFP57 ZFP64 ZFP82 ZIC3 ZKSCAN1 ZKSCAN3 ZKSCAN5 ZKSCAN8
ZMAT2 ZMAT5 ZMPSTE24 ZMYM4 ZMYM5 ZMYND12 ZMYND8 ZNF14 ZNF148 ZNF169 ZNF18 ZNF184 ZNF2 ZNF212 ZNF213 ZNF219 ZNF239 ZNF24 ZNF248 ZNF263 ZNF281 ZNF287 ZNF3 ZNF317 ZNF322
ZNF324 ZNF329 ZNF335 ZNF354A ZNF394 ZNF414 ZNF426 ZNF428 ZNF462 ZNF473 ZNF502 ZNF511 ZNF516 ZNF518A ZNF518B ZNF546 ZNF565 ZNF583 ZNF585A ZNF595 ZNF606 ZNF613 ZNF638 ZNF644 ZNF655
ZNF664 ZNF665 ZNF688 ZNF7 ZNF704 ZNF710 ZNF726 ZNF729 ZNF740 ZNF764 ZNF780A ZNF780B ZNF790 ZNF827 ZNG1A ZNHIT3 ZNHIT6 ZNRF1 ZSCAN10 ZSCAN2 ZSCAN26 ZSWIM9 ZUP1 ZW10 ZWILCH
ZWINT ZYG11B
